Organism: Homo sapiens
Source: ChEA3 tissue library, prostate
Content: genes co-expressed with the factor in samples of this tissue

Co-expressed genes (300):
TTBK2, SYNM, HAPSTR1, ZNF154, R3HDM2, TRPC4, ATF7, ZNF345, AKAP13, PGR, POLR1HASP, RP11-252A24.2, PRICKLE2, FAM153B, RP11-726G1.1, UHRF2P1, PDPK2P, SBF2, IRAK3, LMOD1, CCDC180, DNM1P51, CHFR, TPTEP1, TAOK1,
TULP4, SUZ12P1, NFATC3, UBE2Q2P1, LRRC37BP1, SLC71A3P, DET1, SPDYE1, RORA, CRTC3, PDXDC1, SUGT1, CCPG1, HMBOX1, AF011889.5, PDXDC2P, OR2A9P, NAA60, HLA-L, CSPG4, ZRANB1, FAM153CP, SYNE3, ASXL3, VSTM4,
ZNF518A, RRN3P1, NHSL2, SLC8A1, ADGRD1, SRD5A2, SETBP1, EPC1, CACNA1C, ADRA1A, PARGP1, PTEN, TTC23, ZNF280D, EIF4ENIF1, UBE2Q2P2, LRRC37A3, PIEZO2, RRN3P2, MRPS31P5, RP13-726E6.2, RP11-174O3.3, AC010970.2, ALG1L2, BMS1P1,
SNX20, NFIA, IQSEC3, RP11-566K19.5, ZNF609, SMG1P1, TPM1, PPP1R12B, TTC6, FAM153A, DIP2C-AS1, STARD13, ITGA9, SERTM2, SSPN, SPDYE5, MRTFB, NKD1, STARD9, RP11-9J18.1, ZNF839P1, POM121L9P, ZNF417, C1RL, TPTE2P5,
RAB40A, CARINH, PLEKHM3, GNG2, ZNF483, LRRC37B, CACNB2, MYO9A, ADAM20P1, GTF2IP7, RUNX1T1, RTL1, TET1, TAS2R12P, PDPR, CREBBP, MLYCD, AC027682.1, ZNF470, GOLGA8N, NUDT3, CSPG4P11, RP11-308D16.2, SVIL, ZFP90,
RP11-686G8.1, CGNL1, RBMS3, ZC3H6, ARMCX4, PBX1, ZNF383, HNRNPA1P14, SCIMP, TCF7L2, TRIM56, SIGLEC10, HERC1, LARGE1, NBPF12, ADAM20, NUMA1, GUSBP2, ZNF790, YLPM1, BBOF1, GPATCH2L, FGF7, DISC1, ZNF529,
MTURN, RP11-295P9.13, IFT38, NFAT5, DTWD1, KRT18P60, SORBS1, KCNJ13, RASGRP1, LPP, BMS1P2, DMAC2L, CCDC32, CSPG4P12, RP11-98L12.2, CHST12, ZNF891, SYNE1, NCKAP1L, RASGRF2, MTHFD1P1, ABCA8, NUTM2D, LAMA2, PIGL,
RP11-106M3.2, RP3-449O17.1, SUGT1P3, TTN, MED28, MYL9, GALNT16, SH3BP5, TMC3, MAGI2, APBA1, IL21R, MEIS2, NR2E3, EEF1DP7, LONP2, YAP1, GABARAPL1, EEF2K, ITPRIPL2, OR5BK1P, CLVS2, LINC00680, KALRN, PLA2R1,
COL4A3, MEIS1, ZBTB20, GPR65, SCN7A, BLID, FBXL22, TPCN2, BEAN1, MARF1, NPIPB4, DUXAP9, RP11-848P1.9, ZNF808, ZNF611, AC006116.20, TIAM2, MMP25, PRKG1, RPL23AP11, CC2D2B, IPO5P1, NBEA, PRDM11, KCNN3,
IRAG1, WHAMMP3, PCSK7, CELF6, RP11-568K15.1, TACC2, CD99P1, ELMO1, DAAM2, HMGN2P46, SMG1P7, ARID1B, GTF2IRD2B, ACACB, DMD, DENND2B, MAP1A, AC156455.2, CECR7, ZNF512, ZNF831, CFLAR, ZC3H12B, RRN3P3, RP11-33B1.1,
FER1L5, LRCH3, ZNF462, ZEB1, CTD-2245F17.3, UBXN8, CCDC196, TPTE2P3, ITGAL, CLMN, RALGPS1, RP11-323I15.3, INO80D, CIITA, ACOT11, LMAN1L, PAPLN, ABCA9, CLEC19A, ZNF839, TRIOBP, AMZ1, STAB2, ERV3-1, SMG6,
BNC2, TIRAP, NKAPP1, MAMDC2, ACOT6, HMCN2, SLIT3, ITGA1, PREX2, FBXL20, LDLRAD4, RP11-266K4.1, FARP1, NOTCH2NLA, ACKR5, MIDEAS, TRMT44, TECPR2, ZFP14, GRIFIN, PPP2R2D, MPPED2, ATF7IP, SVIL2P, ARIH1

Transcription factor: FOXN3 (forkhead box N3)
